# GO0001886 endothelial cell morphogenesis

Organism: Mus musculus
Source: miEAA, miRWalk GO mature

microRNAs (9):
- mmu-miR-150-5p
- mmu-miR-19b-3p
- mmu-miR-181a-5p
- mmu-miR-17-5p
- mmu-miR-206-3p
- mmu-miR-124-3p
- mmu-miR-15a-5p
- mmu-miR-301b-3p
- mmu-miR-324-3p
